biotin metabolic process
Macaca mulatta, Gene Ontology annotations

The chemical reactions and pathways involving biotin, cis-tetrahydro-2-oxothieno(3,4-d)imidazoline-4-valeric acid; the (+) enantiomer is very widely distributed in cells and serves as a carrier in a number of enzymatic beta-carboxylation reactions.

Identifier: GO:0006768
Synonyms: biotin metabolism; vitamin B7 metabolic process; vitamin B7 metabolism; vitamin H metabolic process; vitamin H metabolism
Parent terms: is a sulfur compound metabolic process; is a monocarboxylic acid metabolic process
Aspect: biological process
Evidence codes: IBA biological aspect of ancestor; IEA electronic annotation

Genes annotated directly (3):
- HLCS (holocarboxylase synthetase): involved in, IEA
- BTD (biotinidase): involved in, IBA
- SLC5A6 (solute carrier family 5 member 6): involved in, IEA
